GO term: regulation of melanocyte differentiation
Species: Rattus norvegicus
Database: Gene Ontology annotations
Description: Any process that modulates the frequency, rate or extent of melanocyte differentiation.
Identifier: GO:0045634
Synonyms: regulation of melanophore differentiation
Parent terms: is a regulation of pigment cell differentiation
Regulates: regulates melanocyte differentiation
Child terms with annotated genes: positive regulation of melanocyte differentiation (5)
Aspect: biological process
Evidence codes: ISO sequence orthology

Genes annotated directly (2):
- Gna11 (G protein subunit alpha 11): acts upstream of or within, ISO
- Gnaq (G protein subunit alpha q): acts upstream of or within, ISO

Further genes annotated to more specific terms (5):
- Zeb2 (zinc finger E-box binding homeobox 2)
- Kitlg (KIT ligand)
- Adamts20 (ADAM metallopeptidase with thrombospondin type 1 motif, 20)
- Bcl2 (BCL2, apoptosis regulator)
- Adamts9 (ADAM metallopeptidase with thrombospondin type 1 motif, 9)
